Organism: Macaca mulatta
Source: Gene Ontology annotations
Aspect: cellular component
Evidence codes: IEA electronic annotation

Genes annotated directly (1):
- ACLY: part of, IEA

GO term: ATP-dependent citrate lyase complex
A protein complex that catalyzes the cleavage of citrate into oxaloacetate and acetyl-CoA.
Identifier: GO:0140615
Parent terms: is a transferase complex
